Organism: Drosophila melanogaster
Source: Alliance of Genome Resources disease annotations
Evidence codes: IEA electronic annotation

Associated genes (2):
- His3.3A (Histone H3.3A): implicated via orthology, IEA based on H3-3B (Hsa)
- His3.3B (Histone H3.3B): implicated via orthology, IEA based on H3-3B (Hsa)

Disease: Bryant-Li-Bhoj neurodevelopmental syndrome 2
A Bryant-Li-Bhoj neurodevelopmental syndrome that is characterized predominantly by moderate to severe global developmental delay with impaired intellectual development, poor or absent speech, and delayed motor milestones nd that has material basis in heterozygous mutation in the H3F3B gene on chromosome 17q25.
Identifier: DOID:0051012
Synonyms: BRYLIB2
Parent terms: is a Bryant-Li-Bhoj neurodevelopmental syndrome
